synaptic vesicle budding from presynaptic endocytic zone membrane
Canis lupus familiaris, Gene Ontology annotations

Evagination of the presynaptic membrane, resulting in the formation of a new synaptic vesicle.

Identifier: GO:0016185
Synonyms: synaptic vesicle budding from pre-synaptic membrane; synaptic vesicle budding involved in synaptic vesicle endocytosis
Parent terms: is a synaptic vesicle budding; part of synaptic vesicle endocytosis
Aspect: biological process
Evidence codes: IBA biological aspect of ancestor; IEA electronic annotation

Genes annotated directly (3):
- DNM3 (dynamin 3): involved in, IBA; IEA
- MX2 (MX dynamin like GTPase 2): involved in, IBA; IEA
- QTRT1 (queuine tRNA-ribosyltransferase catalytic subunit 1): involved in, IBA; IEA

Genes annotated directly: involved in, IEA (4):
DNM1 MX1 PICALM SNAP91
